# Viral_Zhu03_14genes

Organism: Homo sapiens
Source: GeneSigDB
Tissue: Viral
Study organism: Human
Platform: Custom cDNA Array
Source paper: PMID 12717400, Table11

Table 1. Genes Induced in HCV Subgenomic RNA Replicon Cell Line FCA1 Cells NOTE. The fold change is compared with the parental Huh7 cells.

Genes (14):
- CCR6 (C-C motif chemokine receptor 6)
- EGR1 (early growth response 1)
- ANXA7 (annexin A7)
- FABP3 (fatty acid binding protein 3)
- MMP13 (matrix metallopeptidase 13)
- HLF (HLF transcription factor, PAR bZIP family member)
- RBBP6 (RB binding protein 6, ubiquitin ligase)
- COL4A4 (collagen type IV alpha 4 chain)
- IL6 (interleukin 6)
- PDGFRA (platelet derived growth factor receptor alpha)
- NFIC (nuclear factor I C)
- HSP90AA1 (heat shock protein 90 alpha family class A member 1)
- CD27 (CD27 molecule)
- IGFBP5 (insulin like growth factor binding protein 5)
